# glycerophosphoinositol glycerophosphodiesterase activity

Organism: Gallus gallus
Source: Gene Ontology annotations
Aspect: molecular function
Evidence codes: IEA electronic annotation

Catalysis of the reaction: 1-(sn-glycero-3-phospho)-1D-myo-inositol + H2O = sn-glycerol 3-phosphate + myo-inositol + H+.

Genes annotated directly (1):
- GDE1 (glycerophosphodiester phosphodiesterase 1): enables, IEA

Identifier: GO:0047395
Parent terms: is a phosphoric diester hydrolase activity
